# negative regulation of exonuclease activity

Organism: Homo sapiens
Source: miEAA, miRPathDB GO Biological process mature

microRNAs (3):
- hsa-miR-6888-3p
- hsa-miR-3120-5p
- hsa-miR-3664-5p
